GO term: arginine binding
Species: Macaca mulatta
Database: Gene Ontology annotations
Description: Binding to 2-amino-5-(carbamimidamido)pentanoic acid.
Identifier: GO:0034618
Synonyms: Arg binding
Parent terms: is a amino acid binding; is a carboxylic acid binding; is a cation binding
Aspect: molecular function
Evidence codes: IEA electronic annotation

Genes annotated directly: enables, IEA (5):
- NOS1 (nitric oxide synthase 1)
- TM4SF5 (transmembrane 4 L six family member 5)
- NOS2 (nitric oxide synthase 2)
- SLC7A6 (solute carrier family 7 member 6)
- NOS3 (nitric oxide synthase 3)
